Organism: Homo sapiens
Source: DisGeNET, all sources
Class: Disease or Syndrome

Score 0.3 or more (67):
- ANK3 (ankyrin 3)
- AQP4 (aquaporin 4)
- ATP2A2 (ATPase sarcoplasmic/endoplasmic reticulum Ca2+ transporting 2)
- BDNF (brain derived neurotrophic factor)
- CASP1 (caspase 1)
- CASP3 (caspase 3)
- CASP8 (caspase 8)
- CAT (catalase)
- CD40 (CD40 molecule)
- CDH2 (cadherin 2)
- CCR3 (C-C motif chemokine receptor 3)
- CCR7 (C-C motif chemokine receptor 7)
- CCR8 (C-C motif chemokine receptor 8)
- ABCC2 (ATP binding cassette subfamily C member 2)
- CNR1 (cannabinoid receptor 1)
- CRH (corticotropin releasing hormone)
- DMD (dystrophin)
- EIF2S1 (eukaryotic translation initiation factor 2 subunit alpha)
- EPO (erythropoietin)
- PTK2B (protein tyrosine kinase 2 beta)
- FOS (Fos proto-oncogene, AP-1 transcription factor subunit)
- GAP43 (growth associated protein 43)
- GDNF (glial cell derived neurotrophic factor)
- CCR10 (C-C motif chemokine receptor 10)
- GRIA2 (glutamate ionotropic receptor AMPA type subunit 2)
- GRM1 (glutamate metabotropic receptor 1)
- GRM5 (glutamate metabotropic receptor 5)
- HMOX1 (heme oxygenase 1)
- HSPB1 (heat shock protein family B (small) member 1)
- IL1RN (interleukin 1 receptor antagonist)
- JUN (Jun proto-oncogene, AP-1 transcription factor subunit)
- JUNB (JunB proto-oncogene, AP-1 transcription factor subunit)
- JUND (JunD proto-oncogene, AP-1 transcription factor subunit)
- KCNMA1 (potassium calcium-activated channel subfamily M alpha 1)
- LAMP2 (lysosome associated membrane protein 2)
- MEF2C (myocyte enhancer factor 2C)
- NGF (nerve growth factor)
- NOS1 (nitric oxide synthase 1)
- NOS2 (nitric oxide synthase 2)
- NTF3 (neurotrophin 3)
- NTRK2 (neurotrophic receptor tyrosine kinase 2)
- NTRK3 (neurotrophic receptor tyrosine kinase 3)
- EIF2AK2 (eukaryotic translation initiation factor 2 alpha kinase 2)
- PTGS2 (prostaglandin-endoperoxide synthase 2)
- RET (ret proto-oncogene)
- SCN8A (sodium voltage-gated channel alpha subunit 8)
- CCL2 (C-C motif chemokine ligand 2)
- CCL3 (C-C motif chemokine ligand 3)
- SLC8A1 (solute carrier family 8 member A1)
- SLC8A3 (solute carrier family 8 member A3)
- SNTA1 (syntrophin alpha 1)
- SRC (SRC proto-oncogene, non-receptor tyrosine kinase)
- SSTR1 (somatostatin receptor 1)
- SSTR2 (somatostatin receptor 2)
- SSTR3 (somatostatin receptor 3)
- SSTR4 (somatostatin receptor 4)
- SSTR5 (somatostatin receptor 5)
- TNF (tumor necrosis factor)
- VEGFA (vascular endothelial growth factor A)
- PDXK (pyridoxal kinase)
- KCNK5 (potassium two pore domain channel subfamily K member 5)
- BECN1 (beclin 1)
- EIF2AK3 (eukaryotic translation initiation factor 2 alpha kinase 3)
- CCR9 (C-C motif chemokine receptor 9)
- PNPO (pyridoxamine 5'-phosphate oxidase)
- SLC12A5 (solute carrier family 12 member 5)
- CCR2 (C-C motif chemokine receptor 2)

Score 0.1 to 0.3 (1):
- ABCB1 (ATP binding cassette subfamily B member 1)

Score below 0.1, mostly text-mined (3):
- ARG1 (arginase 1)
- IL6 (interleukin 6)
- TBC1D24 (TBC1 domain family member 24)

Disease: Non-Convulsive Status Epilepticus
UMLS: C0751523
